GO term: acyl-CoA metabolic process
Species: Sus scrofa
Database: Gene Ontology annotations
Description: The chemical reactions and pathways involving acyl-CoA, any derivative of coenzyme A in which the sulfhydryl group is in thiolester linkage with an acyl group.
Identifier: GO:0006637
Synonyms: acyl-CoA metabolism
Parent terms: is a nucleoside phosphate metabolic process; is a sulfur compound metabolic process; is a purine-containing compound metabolic process
Child terms with annotated genes: acetyl-CoA metabolic process (23); succinyl-CoA metabolic process (10); fatty-acyl-CoA metabolic process (26); acyl-CoA biosynthetic process (26); benzoyl-CoA metabolic process (1); malonyl-CoA metabolic process (7)
Aspect: biological process
Evidence codes: IBA biological aspect of ancestor; IEA electronic annotation

Genes annotated directly: involved in, IEA; IBA (5):
- BAAT (bile acid-CoA:amino acid N-acyltransferase)
- ACOT8 (acyl-CoA thioesterase 8)
- LOC100515185 (acyl-coenzyme A amino acid N-acyltransferase 2)
- A0A286ZVQ0
- ACOT6 (acyl-CoA thioesterase 6)

Genes annotated directly: involved in, IBA (6):
ACOT11, ACOT9, ACSM3, ACSM4, ACSM5, LOC100510957

Genes annotated directly: involved in, IEA (7):
A0A8W4FBB8, ACLY, GPAT4, LOC100158115, LOC110255172, MLYCD, OXSM

Further genes annotated to more specific terms (50):
- PCCA (propionyl-CoA carboxylase subunit alpha)
- ACSL4 (acyl-CoA synthetase long chain family member 4)
- PMVK (phosphomevalonate kinase)
- GCDH (glutaryl-CoA dehydrogenase)
- MVK (mevalonate kinase)
- ACACA (acetyl-CoA carboxylase alpha)
- HMGCS2 (3-hydroxy-3-methylglutaryl-CoA synthase 2)
- ACSS2 (acyl-CoA synthetase short chain family member 2)
- NUDT8 (nudix hydrolase 8)
- SUCLG2 (succinate-CoA ligase GDP-forming subunit beta)
- ACACB (acetyl-CoA carboxylase beta)
- ACSL5 (acyl-CoA synthetase long chain family member 5)
- LOC110260333 (hydroxymethylglutaryl-CoA synthase, mitochondrial-like)
- ACAT1 (acetyl-CoA acetyltransferase 1)
- NME1 (NME/NM23 nucleoside diphosphate kinase 1)
- NUDT19 (nudix hydrolase 19)
- PDHB (pyruvate dehydrogenase E1 subunit beta)
- OGDH (oxoglutarate dehydrogenase)
- HSD17B4 (hydroxysteroid 17-beta dehydrogenase 4)
- MMUT (methylmalonyl-CoA mutase)
- ELOVL3 (ELOVL fatty acid elongase 3)
- SUCLA2 (succinate-CoA ligase ADP-forming subunit beta)
- ACOT12 (acyl-CoA thioesterase 12)
- PPCS (phosphopantothenoylcysteine synthetase)
- DBT (dihydrolipoamide branched chain transacylase E2)
- ACSS1 (acyl-CoA synthetase short chain family member 1)
- DLST (dihydrolipoamide S-succinyltransferase)
- ACSL1 (acyl-CoA synthetase long chain family member 1)
- PDHX (pyruvate dehydrogenase complex component X)
- PDHA1 (pyruvate dehydrogenase E1 subunit alpha 1)
- THEM5 (thioesterase superfamily member 5)
- ELOVL4 (ELOVL fatty acid elongase 4)
- ELOVL5 (ELOVL fatty acid elongase 5)
- ELOVL7 (ELOVL fatty acid elongase 7)
- DLAT (dihydrolipoamide S-acetyltransferase)
- FAR2 (fatty acyl-CoA reductase 2)
- BCKDHA (branched chain keto acid dehydrogenase E1 subunit alpha)
- HMGCS1 (3-hydroxy-3-methylglutaryl-CoA synthase 1)
- FITM2 (fat storage inducing transmembrane protein 2)
- ELOVL6 (ELOVL fatty acid elongase 6)
- BCKDHB (branched chain keto acid dehydrogenase E1 subunit beta)
- ELOVL1 (ELOVL fatty acid elongase 1)
- DGAT1 (diacylglycerol O-acyltransferase 1)
- FAR1 (fatty acyl-CoA reductase 1)
- NUDT7 (nudix hydrolase 7)
- ABCD1 (ATP binding cassette subfamily D member 1)
- MVD (mevalonate diphosphate decarboxylase)
- HMGCR (3-hydroxy-3-methylglutaryl-CoA reductase)
- DLD (dihydrolipoamide dehydrogenase)
- LOC100518109 (glycine N-acyltransferase)
